Organism: Sus scrofa
Source: Gene Ontology annotations
Aspect: biological process
Further genes annotated only to more specific terms: 312
Evidence codes: IBA biological aspect of ancestor; IEA electronic annotation; ISS sequence or structural similarity

Genes annotated directly (3):
- C1QTNF8 (C1q and TNF related 8): involved in, IBA; IEA
- NTN1 (netrin 1): involved in, ISS
- PHPT1 (phosphohistidine phosphatase 1): involved in, IBA

Genes annotated directly: involved in, IEA (9):
CAVIN1 CCDC25 CCL19 CFAP20 CSF1R DUOX1 DUOXA2 TRIM32 TWIST1

Complexes and other annotated entities (7):
- lncRNA (ENSSSCG00035060927.1): involved in, IEA
- lncRNA (ENSSSCG00065036687.1): involved in, IEA
- lncRNA (ENSSSCG00045033684.1, ENSSSCG00055019486.1): involved in, IEA
- lncRNA (ENSSSCG00045033684.1, ENSSSCG00055019486.1, ENSSSCG00065036687.1): involved in, IEA
- lncRNA (ENSSSCG00030018078.1): involved in, IEA
- lncRNA (ENSSSCG00035061082.1, ENSSSCG00065036687.1): involved in, IEA
- lncRNA (ENSSSCG00045033684.1): involved in, IEA

GO term: positive regulation of cell motility
Any process that activates or increases the frequency, rate or extent of cell motility.
Identifier: GO:2000147
Synonyms: positive regulation of cell locomotion; positive regulation of movement of a cell
Parent terms: is a positive regulation of locomotion; is a positive regulation of cellular process; is a regulation of cell motility
Regulates: positively regulates cell motility
Child terms with annotated genes: positive regulation of cell migration (307); positive regulation of cilium-dependent cell motility (10)
